Organism: Homo sapiens
Source: Gene Ontology annotations
Aspect: biological process
Evidence codes: IBA biological aspect of ancestor; ISS sequence or structural similarity

Genes annotated directly (4):
- NTRK1 (neurotrophic receptor tyrosine kinase 1): involved in, IBA
- MYO7A (myosin VIIA): acts upstream of or within, ISS
- NTRK3 (neurotrophic receptor tyrosine kinase 3): involved in, IBA
- NTRK2 (neurotrophic receptor tyrosine kinase 2): involved in, IBA

Further genes annotated to more specific terms (29):
ANKRD24, JAG2, CLRN2, SLC44A4, PDZD7, MYO3B, OTOGL, USH1C, REST, KCNQ1, TSKU, USH2A, ATP8B1, ADGRV1, PLS1, TPRN, TMEM132E, GRXCR1, MYO6, GABRA5, GABRB3, PAFAH1B1, SLC4A7, WHRN, SOD1,
STRC, GABRB2, IFT88, LRTOMT

GO term: mechanoreceptor differentiation
The process in which a relatively unspecialized cell acquires specialized features of a mechanoreceptor, a cell specialized to transduce mechanical stimuli and relay that information centrally in the nervous system.
Identifier: GO:0042490
Parent terms: is a neuron differentiation
Child terms with annotated genes: neuromast hair cell differentiation (2); inner ear receptor cell differentiation (27)
